Set: H3K9me3 fibroblast of dermis hg19
Species: Homo sapiens
Database: Enrichr library ENCODE Histone Modifications 2015
Set type: genes marked by a histone modification in a cell type, from ChIP-seq
Resource: http://genome.ucsc.edu/ENCODE/downloads.html

Genes (2000):
AAGAB AATF ABCB11 ABHD17C ABHD2 ABITRAM ACKR1 ACO1 ACO2 ACOX1 ACTB ACTL8 ACYP1 ACYP2 ADAMTS1 ADAMTS12 ADAMTS16 ADAMTS19 ADAMTS2 ADAMTS5 ADAMTS6 ADAMTSL1 ADAMTSL3 ADARB2 ADARB2-AS1
ADCY2 ADGRD2 ADGRE1 ADGRE4P ADORA2A-AS1 ADPGK ADSS2 AFG3L1P AGGF1 AIF1L AKR1E2 AKT3 ALAS1 ALG2 ALKBH1 ALLC ALX3 AMBP AMN AMN1 AMOTL1 AMOTL2 ANGPTL1 ANGPTL2 ANGPTL3
ANGPTL8 ANKHD1 ANKHD1-EIF4EBP3 ANKRD19P ANKRD26P3 ANKRD42 ANKRD54 ANOS1 ANP32A ANP32CP ANPEP AP1B1 AP1M1 APLF APMAP APOBEC3B APOL3 APOL6 APPBP2 AQP9 ARFGAP3 ARHGAP26 ARHGAP29 ARHGAP39 ARHGAP44
ARL4D ARVCF ASCC2 ATAD5 ATF3 ATF4 ATF7IP2 ATL1 ATOH1 ATP2B4 ATP4B ATP5ME ATP6AP1 ATP6V1E1 ATP8B1 ATP9B ATXN1 AURKAP1 AXIN2 B3GALT1 B3GALT5 B4GALT1 BAALC-AS2 BACH1 BARHL1
BARHL2 BBS10 BCAR3 BCAS1 BCL10 BCL2A1 BCL2L1 BCR BET1 BICD2 BIRC8 BLM BLOC1S6 BMERB1 BMP4 BNC1 BPIFA2 BRAF BTBD1 BTF3L4 BUB1B C10orf55 C10orf88 C16orf82 C17orf100
C19orf18 C19orf38 C1orf174 C1orf220 C1orf52 C1orf53 C1orf74 C1orf87 C1RL-AS1 C22orf15 C22orf39 C22orf46P C6orf118 C6orf147 C8orf44 C8orf44-SGK3 CA10 CA12 CACNG3 CACTIN-AS1 CALML4 CALU CAMSAP1 CAPN15 CAPZA1
CARD10 CARD19 CARMN CASC16 CASTOR1 CBR1 CBX5 CBX7 CCDC120 CCDC134 CCDC175 CCDC80 CCL11 CCL19 CCN1 CCNK CCNL2 CCNQ CD47 CD7 CD99L2 CDC27 CDC42BPA CDC42EP1 CDC6
CDCA8 CDCP1 CDIN1 CDIP1 CDK12 CDKN2A CDKN2B CDPF1 CDR1 CEACAM18 CEMIP CENPBD1P CENPI CENPK CENPP CEP57L1 CEP95 CER1 CFAP69 CFAP77 CFL2 CH25H CHCHD10 CHD2 CHD4
CHEK2P2 CHFR CHRM3 CIPC CKS1B CLDN11 CLEC5A CLIC6 CLTA CLTCL1 CMC4 CMSS1 CNIH1 CNN3 CNTLN CNTNAP2 CNTNAP4 CNTROB COBL COCH COG2 COL15A1 COL3A1 COL6A1 COP1
COPS2 COPS3 COPS5 COPS8 COQ8B COX10 COX4I1 COX7C CPLX2 CPXM1 CREB3 CRISP1 CRISP2 CRISP3 CRKL CSDE1 CSF2RA CTBP1-DT CTNNA2 CTNNAL1 CTNND2 CTSA CTSLP8 CYB5R5 CYP1B1
CYP2C18 CYP2J2 CYP4F11 CYP4F29P CYTH4 DAB2 DACH1 DAOA DBT DBX1 DCAF17 DCAF6 DCAF8 DCAF8L2 DCBLD2 DCTN3 DCTN4 DCUN1D3 DDAH1 DDIT3 DDX19B DDX31 DDX39B DEFA10P DEFA4
DEFA5 DEFA6 DEFB115 DEGS2 DEK DELEC1 DENND4A DEPDC5 DESI2 DHCR24 DHX40 DIO2 DIO3 DKFZp434L192 DLX1 DMRT3 DNAAF5 DNAH5 DNAH9 DNAJC15 DNAJC22 DNAJC7 DOCK10 DOCK2 DOCK7
DPAGT1 DPM1 DPP10 DPP9 DPPA2 DPYD DRAM1 DRD1 DRG1 DROSHA DSC3 DSCAM DSCR4 DSCR8 DUS3L DUSP1 DUSP10 DUSP14 DUSP22 EBF2 EBLN3P ECM2 EDF1 EEF1DP3 EFCAB6
EHD4 EID1 EIF1 EIF1AX EIF2AK4 EIF3L EIF4A1 EIF4A2 EIF4A3 EIF4EBP3 EIF5 EIF5A2 ELFN1 ELP1 EMC7 EMC8 EML1 EMP1 ENTPD6 EOGT EOLA2 EPN1 EPN2 ERG ERICH1
ERP44 ERRFI1 EVX2 EWSR1 EXD2 EXOC8 EXOSC6 EXT1 F3 F8 FAAH FAH FAM110C FAM120B FAM216B FAM30A FAM47A FAM47B FAM47C FANCI FASLG FASTKD3 FBLN1 FBXO22 FBXO22-AS1 FBXO33
FBXO39 FBXO48 FCER1A FDPS FEM1C FGF1 FGF5 FGF7 FH FKBP10 FKBP15 FKTN FLCN FLJ31662 FLJ35282 FLJ36000 FLJ43879 FLJ46257 FLRT2 FMC1 FN1 FN3K FNDC7 FOS FOXB2
FOXD3 FOXG1 FOXO3B FOXRED2 FRG1 FRG1BP FRMD6-AS1 FRYL FSAF1 FSCB FSHB FSHR FSIP1 FST FTH1 FTHL17 FTL FTO FTSJ3 FUNDC2 FYN FZR1 G2E3 GABPB1-IT1 GABRA3
GADD45A GADD45B GADL1 GALK2 GBA2 GCG GFPT2 GGACT GIGYF2 GLE1 GLRA2 GMFB GNA13 GNA14 GNAQ GNAZ GNB1L GNG12 GNG2 GNG5 GNL3L GNPAT GP2 GPR141 GPR176
GPR21 GPR87 GPX1 GREM1 GRK1 GSC2 GSG1 GSK3B GSN GTF2A2 GTF3C4 GTF3C5 GUCA1C GUCD1 GUCY1A2 GUSBP10 GUSBP11 GZMB H1-0 H19 H2AC18 H2AJ H2BC10 H2BC20P H2BC9
H3-3B H3C6 H3C7 H3C8 HAPSTR1 HARS1 HAUS2 HCCS HCN1 HDAC3 HDGFL3 HEATR3 HEATR6 HERC1 HERPUD1 HIF1A HIPK1 HIRIP3 HLX HMG20A HMGCS1 HMHB1 HMOX1 HNRNPA1 HNRNPA1P10
HNRNPK HORMAD2 HOXC10 HOXC11 HOXC12 HOXC13 HPS4 HRH1 HS3ST3A1 HS3ST3B1 HSP90B1 HSP90B3P HSPA2 HSPA8 HTN1 HTR6 HULC HYI IFI44L IFNA1 IFNA2 IFNA5 IFNA6 IFNA8 IFNB1
IFT22 IFT70A IFT81 IGF2BP1 IKBKG IL12A IL12B IL17RA IL21R IL36R IL40 IL5RA INO80E INSYN2B INVS IPO9 IPPK IQCH IRAG1 IREB2 IRS1 ISCU ITGB3 ITPKC IZUMO1
IZUMO4 JOSD1 JRK JUN JUP KAT7 KAZN KBTBD7 KCNA3 KCNJ18 KCNQ1OT1 KDM3A KDM3B KHDC1 KHDRBS1 KHDRBS2 KIAA0930 KIAA1586 KIF18B KIF2B KIFAP3 KIR2DL3 KIR2DS4 KIR3DL1 KIR3DL2
KIR3DL3 KIR3DX1 KITLG KLF14 KLF15 KLF4 KLF7 KLHL1 KLHL34 KLHL35 KLHL4 KLHL9 KLK12 KPLCE KRTAP1-1 KRTAP1-3 KRTAP1-5 KRTAP10-11 KRTAP10-8 KRTAP10-9 KRTAP11-1 KRTAP12-3 KRTAP12-4 KRTAP19-1 KRTAP19-2
KRTAP19-3 KRTAP19-4 KRTAP19-5 KRTAP19-6 KRTAP19-7 KRTAP19-8 KRTAP22-1 KRTAP22-2 KRTAP23-1 KRTAP4-6 KRTAP6-3 KRTAP8-1 KRTAP9-1 KRTAP9-2 KRTAP9-3 KRTAP9-4 KRTAP9-8 KRTAP9-9 KYAT3 LAMTOR1 LAMTOR2 LARP6 LASP1 LCE1A LCE1B
LCE1C LCE1D LCE1E LCE1F LCE2A LCE2B LCE2C LCE2D LCE3A LCE3B LCE4A LCE6A LCMT2 LCN8 LEO1 LEP LEPR LEPROT LGALS1 LHFPL7 LHX2 LILRA1 LILRA4 LILRB4 LINC00161
LINC00174 LINC00207 LINC00235 LINC00304 LINC00474 LINC00589 LINC00921 LINC00955 LINC01193 LINC01551 LINC02872 LINGO2 LIPT2 LMF2 LMNA LOC100101266 LOC100124692 LOC100126784 LOC100128076 LOC100128164 LOC100128252 LOC100128714 LOC100128788 LOC100128946 LOC100128977
LOC100128993 LOC100129387 LOC100130386 LOC100130581 LOC100130700 LOC100131060 LOC100131096 LOC100131208 LOC100131234 LOC100132273 LOC100132707 LOC100133612 LOC100270679 LOC100271702 LOC100271722 LOC100272228 LOC100287559 LOC100288842 LOC100288911 LOC100289511 LOC100302401 LOC100306975 LOC100379224 LOC100505776 LOC100505782
LOC100506023 LOC100506033 LOC100506050 LOC100506195 LOC100506321 LOC100506650 LOC100506730 LOC100506810 LOC100506888 LOC100506930 LOC100506939 LOC100507205 LOC100507217 LOC100507254 LOC100507299 LOC100507377 LOC100631378 LOC100859930 LOC147093 LOC147804 LOC148413 LOC152024 LOC158572 LOC158696 LOC201617
LOC255512 LOC283553 LOC283663 LOC283710 LOC283738 LOC284408 LOC284801 LOC284933 LOC285548 LOC285593 LOC285878 LOC285889 LOC285954 LOC286367 LOC338758 LOC339685 LOC386758 LOC388948 LOC399708 LOC401177 LOC401320 LOC401324 LOC440173 LOC440461 LOC440518
LOC441455 LOC441461 LOC441666 LOC442132 LOC641367 LOC642236 LOC643723 LOC644554 LOC644961 LOC645166 LOC645949 LOC646214 LOC646626 LOC646627 LOC647589 LOC653486 LOC727915 LOC728558 LOC728752 LOC728758 LOC729506 LOC729678 LOC730091 LOC730102 LOC730159
LOC730811 LOC79015 LOC84856 LOC90499 LOC93432 LPA LRIF1 LRRC41 LRRC57 LRRN1 LRSAM1 LSM12 LTAP1 LTBP2 LUC7L2 LY6H LYPLAL1 LYRM1 LYSMD2 LYSMD4 LZTR1 MAB21L1 MAB21L2 MACROD2 MAFF
MAGEC2 MAGEC3 MAGI3 MAMDC2 MAML2 MAMLD1 MAN2A1 MAN2C1 MAP10 MAP1A MAP4 MAPDA MAPK6 MAPKAP1 MAPKBP1 MAPT MARK2P9 MARK3 MAST4 MB MC2R MCC MCFD2 MCL1 MDGA2
MDM2 MECOM MED22 MED31 MEG3 MEGF9 MEI1 MEIS2 MEOX2 MESD MEST MESTIT1 METTL8 MEX3B MFSD11 MGA MGC12916 MGC15885 MGC27382 MIAT MIER1 MIF-AS1 MIMT1 MIR100HG MIR101-2
MIR105-2 MIR1185-1 MIR1185-2 MIR1204 MIR1207 MIR1247 MIR1248 MIR127 MIR128-2 MIR1282 MIR1301 MIR1324 MIR134 MIR135A2 MIR136 MIR137 MIR1469 MIR154 MIR15B MIR185 MIR191 MIR196A1 MIR198 MIR204 MIR2053
MIR21 MIR211 MIR2113 MIR2114 MIR2116 MIR214 MIR217 MIR22 MIR221 MIR222 MIR2355 MIR23B MIR23C MIR27B MIR299 MIR29B2 MIR29C MIR300 MIR301B MIR3064 MIR3074 MIR3117 MIR3119-1 MIR3119-2 MIR3120
MIR3125 MIR3129 MIR3134 MIR3143 MIR3147 MIR3148 MIR3151 MIR3152 MIR3169 MIR3170 MIR3175 MIR3177 MIR3182 MIR3184 MIR3185 MIR31HG MIR3201 MIR335 MIR337 MIR340 MIR3610 MIR3652 MIR3667HG MIR3668 MIR3689A
MIR3689B MIR3689C MIR3689D1 MIR3689D2 MIR3689E MIR3689F MIR374A MIR382 MIR3909 MIR3916 MIR3924 MIR3942 MIR3974 MIR3975 MIR4255 MIR4258 MIR4262 MIR4263 MIR4264 MIR4272 MIR4273 MIR4275 MIR4278 MIR4289 MIR4300
MIR4302 MIR4303 MIR4307 MIR4422 MIR4454 MIR4458 MIR4460 MIR4468 MIR4473 MIR4474 MIR4478 MIR4490 MIR4530 MIR4535 MIR4643 MIR4729 MIR4734 MIR4743 MIR4781 MIR485 MIR487A MIR504 MIR5047 MIR510 MIR512-1
MIR512-2 MIR515-1 MIR515-2 MIR517A MIR520A MIR520E MIR524 MIR526A1 MIR545 MIR548AI MIR548AL MIR548D1 MIR548F2 MIR548F3 MIR548F4 MIR548F5 MIR548H4 MIR548I4 MIR580 MIR585 MIR636 MIR658 MIR663A MIR663B MIR668
MIR767 MIR892A MIR892B MIR9-2 MIRLET7B MIRLET7BHG MIRLET7C MIRLET7D MIS18BP1 MKRN3 MLH3 MLLT10P1 MLLT6 MLNR MLX MMP11 MMP2 MNDA MOB3A MOCS2 MOCS3 MOSPD2 MOV10L1 MPC2 MRPL3
MRPL37 MRPS11 MRPS23 MRPS27 MRPS30 MS4A13 MS4A2 MS4A3 MS4A4A MSI2 MSL3 MSL3B MSMO1 MSRB2 MST1P2 MTAP MTCP1 MTMR1 MTMR10 MTMR3 MTMR8 MTRF1L MTRR MVB12B MXRA5
MYL12A MYO19 MYT1 MYZAP N4BP2L2 NAA20 NAGA NAIF1 NAPSB NBPF10 NCAM2 NCAPH2 NCBP1 NCR1 NDUFA11 NDUFA13 NDUFA6 NDUFB6 NDUFS4 NDUFS8 NEAT1 NEK6 NEK7 NEK9 NEURL2
NEUROD1 NEUROG2 NFIB NFX1 NGDN NHS NIBAN1 NIPAL2 NKAIN2 NKAPL NKIRAS2 NKX2-3 NKX2-6 NLRC5 NLRP1 NLRP10 NLRP3 NLRP4 NLRP5 NLRP8 NLRP9 NME6 NNMT NOL8 NOS1
NOVA2 NPFFR1 NQO1 NR1D1 NR3C1 NRDE2 NSRP1 NTAN1 NTPCR NUCLEOLIN NUDC NUDCD2 NUDT12 NUDT15 NUDT21 NUP133 NUP85 NUSAP1 NXN NXPE1 OGDH OGFOD1 OGN OGT OIP5
OLFML2B OLIG1 OMD OMG OPN1SW OPN5 OPRM1 OR10A7 OR10G2 OR10G3 OR10H3 OR10J1 OR10J3 OR10J5 OR10K1 OR10K2 OR10Q1 OR10R2 OR10S1 OR10T2 OR10W1 OR10X1 OR10Z1 OR11G2 OR11H2
OR11H4 OR11H6 OR11L1 OR14A16 OR1A1 OR1L1 OR1L3 OR1L4 OR1S1 OR1S2 OR2C1 OR2C3 OR2G2 OR2G3 OR2L2 OR2L3 OR2L8 OR2M2 OR2M3 OR2M4 OR2M5 OR2M7 OR2T1 OR2T2 OR2T3
OR2T4 OR2T5 OR2T6 OR2T8 OR2W3 OR2W5 OR2Z1 OR3A1 OR3A2 OR4A15 OR4A16 OR4C15 OR4C16 OR4C3 OR4C45 OR4C46 OR4C6 OR4K13 OR4K14 OR4K15 OR4K17 OR4M1 OR4M2 OR4N4 OR4Q3
OR5AS1 OR5H14 OR5H15 OR5L1 OR5M11 OR6C65 OR6C74 OR6C75 OR8U1 OR8U8 OR9A4 OR9G1 OR9G9 ORC5 ORMDL3 OSBPL9 OSR1 OTUD5 OVCA2 P2RX2 P2RX5 P2RX5-TAX1BP3 P3H4 PABPC4 PABPN1
PAEP PAFAH1B2 PAH PAK5 PALM PAM PAN2 PAPPA2 PAR1 PAR4 PARM1 PARP12 PARS2 PARVA PARVB PARVG PAX1 PAX5 PAX9 PAXX PCDHB15 PCDHB17P PCDHB8 PCDHGA10 PCDHGA12
PCDHGA3 PCDHGA7 PCDHGA9 PCDHGB2 PCDHGB4 PCDHGB5 PCDHGB6 PCDHGB7 PCDHGB8P PCGEM1 PCP4L1 PDCD1LG2 PDE12 PDGFC PDHA1 PDHA2 PDRG1 PDZD4 PEG10 PEG3-AS1 PELI2 PEX26 PGBD1 PGBD4 PHC3
PHF12 PHF21B PHF2P1 PHF5A PHLDA1 PI4K2B PI4KA PIAS1 PICK1 PID1 PIGC PIGF PIGG PIGK PIGO PIGW PIK3IP1 PIM3 PIMREG PIP5K1A PISD PITPNB PIWIL1 PKDREJ PKM
PLEKHA5 PLEKHH3 PLPP3 PLPP4 PLXNB3 PML PMM1 PMP22 PNRC1 PODXL2 POLR3H POU5F1B PPIB PPM1F PPP1R12A PPP1R15A PPP1R15B PPP2R3A PPP2R3C PPWD1 PQBP1 PRAC1 PRAF2 PRB4 PRDM12
PRDM13 PRDX6 PREX1 PRKAR1B PRORP PROX1 PRR34 PRSS22 PRSS37 PRSS38 PRSS42P PRXL2C PSCA PSG10P PSMA4 PSMB2 PSMB3 PSMC5 PSMD13 PSMD3 PSMD7 PSME3 PSME3IP1 PSMG1 PTCHD4
PTGDR PTGFR PTGIS PTGS1 PTOV1 PTP4A1 PTPN9 PTPRC PTPRD PTPRN2 PTPRT PTX3 PUF60 PUM2 PVT1 PWAR5 QRFP QTGAL RAB11A RAB3GAP2 RAB4A RABEP1 RABGAP1 RABGGTA RAD21
RAD21-AS1 RALA RALGPS2 RAMAC RANBP17 RANBP6 RANGRF RASEF RASSF6 RBAK-RBAKDN RBFOX2 RBM12B-AS1 RBM3 RBMXL1 RBMXL3 RBPJ RC3H2 RCC1 RCL1 REEP3 REG1A REG1B REG1CP REG3A REG3G
REREP3 RFPL1 RFWD3 RGP1 RHBDD1 RIBC2 RIC8A RIN1 RMI1 RNASEH2C RNF111 RNF113B RNF130 RNF167 RNF186 RNF26 RNF41 ROCK1P1 RP9P RPA2 RPF1 RPL10 RPL12 RPL27A RPL3
RPL4 RPL41 RPL6 RPL7A RPLP1 RPRD1B RPRML RPS15A RPS19 RPS19BP1 RPS2 RPS7P5 RPSAP52 RRAGA RRP15 RRP7A RSBN1 RSL24D1 RSPRY1 RTCB RTL10 RUSC2 RXFP2 RXFP3 S100A6
SAMD12-AS1 SAP18 SART3 SBF1P1 SCAND2P SCARF2 SCGB1C1 SCML1 SCN8A SCO2 SDR42E1 SEC61B SECISBP2L SELENOM SELP SEMA7A SENP3 SENP3-EIF4A1 SEPTIN11 SERBP1 SERPINA3 SERPINA4 SERPINA5 SERPINA7 SERPINA9
SERPINE1 SERPINE2 SERPINH1 SERPINI2 SERTAD3 SESN1 SETD3 SEZ6L SF3A3 SFI1 SFXN1 SGCE SH2D4A SHANK3 SHC1 SHC4 SIGLEC12 SIRAL2 SIRT3 SIX1 SKOR1 SLC10A4 SLC15A1 SLC15A4 SLC16A6
SLC16A7 SLC1A6 SLC25A11 SLC25A17 SLC25A25 SLC25A51 SLC27A6 SLC2A11 SLC30A7 SLC31A1 SLC38A2 SLC38A5 SLC3A2 SLC45A2 SLC60A2 SLC66A1LP SLC7A8 SLCO1B7 SLCO4C1 SLFN12L SLIRP SLITRK1 SLITRK4 SLITRK5 SLITRK6
SMAD3 SMAD6 SMC2 SMC4 SMC5 SMCP SMCR8 SMPD1 SMR3A SMR3B SMTN SNAP29 SNHG1 SNHG12 SNHG9 SNORA10 SNORA11B SNORA16A SNORA36A SNORA3A SNORA4 SNORA44 SNORA48 SNORA50C SNORA55
SNORA56 SNORA61 SNORA63 SNORA64 SNORA65 SNORA67 SNORA70 SNORA70G SNORA71C SNORA78 SNORA81 SNORA84 SNORD108 SNORD113-1 SNORD113-2 SNORD113-4 SNORD113-5 SNORD113-6 SNORD114-12 SNORD114-13 SNORD114-14 SNORD114-15 SNORD114-16 SNORD114-17 SNORD114-18
SNORD114-19 SNORD114-20 SNORD114-21 SNORD114-22 SNORD114-23 SNORD114-24 SNORD114-25 SNORD114-26 SNORD114-27 SNORD114-28 SNORD114-29 SNORD114-30 SNORD114-31 SNORD115-1 SNORD115-15 SNORD115-2 SNORD115-20 SNORD115-21 SNORD115-23 SNORD115-24 SNORD115-26 SNORD115-27 SNORD115-28 SNORD115-3 SNORD115-36
SNORD115-37 SNORD115-4 SNORD115-44 SNORD115-5 SNORD115-6 SNORD115-7 SNORD115-8 SNORD115-9 SNORD116-10 SNORD116-11 SNORD116-12 SNORD116-13 SNORD116-14 SNORD116-15 SNORD116-16 SNORD116-17 SNORD116-18 SNORD116-19 SNORD116-20 SNORD116-21 SNORD116-22 SNORD116-23 SNORD116-24 SNORD116-25 SNORD116-26
SNORD116-27 SNORD116-28 SNORD116-29 SNORD139 SNORD16 SNORD18A SNORD2 SNORD22 SNORD24 SNORD25 SNORD26 SNORD27 SNORD28 SNORD29 SNORD30 SNORD31 SNORD36A SNORD36B SNORD36C SNORD43 SNORD49A SNORD49B SNORD60 SNORD64 SNORD83A
SNORD83B SNRPB2 SNRPD3 SNRPE SNU13 SNX16 SNX18 SNX19 SNX21 SNX22 SOCS5 SORCS1 SOX2-OT SP6 SPACA7 SPAG6 SPATA16 SPATA19 SPATA31C1 SPATA31D1 SPATA31H1 SPATA41 SPRED1 SPRNP1 SPRR3
SPRR4 SPRTN SQLE SREBF2 SRPK3 SRRD SRRM1 SRSF1 SRSF2 SRSF3 SRSF5 SS18 SSTR1 SSX2IP ST13 ST6GALNAC5 ST7L ST8SIA2 ST8SIA4 STAM STARD3NL STK38L STK40 STKLD1 STRIP1
STXBP1 STXBP3 STXBP6 SUCNR1 SUCO SULT4A1 SUMO2 SUMO3 SUN1 SUN2 SUPT4H1 SVEP1 SWAP70 SYCE1 SYN1 SYNGR2 SYT13 TACC2 TAF15 TAF1A TAF7 TAFA1 TAL1 TAS1R3 TASOR
TBKBP1 TBX1 TBX15 TBX22 TBXA2R TC2N TCEANC2 TDRP TEAD1 TEKT4P2 TEN1 TEN1-CDK3 TENT5A TENT5C TERC TEX11 TEX2 TEX22 TEX9 TFE3 TGFB1I1 TGM3 THBS2 THEM4 THSD7A
THSD7B TIAL1 TIGD7 TIMM17B TIPARP TIPRL TLN1 TLNRD1 TM4SF18 TM4SF4 TM6SF1 TM9SF4 TMBIM4 TMC6 TMC8 TMCO4 TMCO6 TMED1 TMED10P1 TMEM107 TMEM115 TMEM126A TMEM167B TMEM184B TMEM185B
TMEM222 TMEM225 TMEM229A TMEM230 TMEM233 TMEM235 TMEM39A TMEM59 TMPRSS12 TMPRSS15 TMPRSS5 TMSB10 TMSB4X TNFRSF12A TNIP1 TNK1 TNPO1 TNRC6B TNS4 TOB2 TOLLIP TOMM22 TOMM6 TOP3A TP53I3
TPTEP1 TRA2B TRAF1 TRAF3IP2-AS1 TRAF7 TRAK1 TRAM2 TRANK1 TRAPPC1 TRAT1 TRIM71 TRIOBP TRIP6 TRIR TSPYL5 TSSK6 TTC14 TTC28-AS1 TTC41P TTC8 TTF1 TTI1 TTLL11 TTLL12 TUBB6
TUBGCP4 TUBGCP6 TUG1 TXN TXNDC12 TYRO3P TYRP1 UBA2 UBAP2L UBB UBE2G2 UBE2L3 UBE2NL UBE2Q2 UBE4A UBQLN1 UBQLN4 UBTF UCP1 UFC1 UGCG UGGT1 ULBP1 UPB1 UPF2
UQCR10 UQCRH USF1 USP27X USP32 USP44 UTP23 UTP25 VAPB VCF2 VCPIP1 VGLL2 VIM VMAC VN1R10P VPS13C VPS18 VPS37B VTI1A VWA5B1 WASHC3 WBP2NL WDFY2 WDR45B WIPF2
WNT1 WWC3 XAF1 XBP1 XCL2 XCR1 XDH XIRP2 XKR3 XKR4 XPA XPNPEP3 YIPF5 YJU2B YPEL3 YWHAH-AS1 ZBED6 ZBTB17 ZBTB5 ZC3H10 ZCCHC7 ZDHHC6 ZFHX4 ZFP30 ZFP36
ZFP36L1 ZFP37 ZFP82 ZFP90 ZFP92 ZIC1 ZIC2 ZMAT2 ZMAT4 ZMAT5 ZMYM6 ZNF124 ZNF133 ZNF137P ZNF140 ZNF181 ZNF2 ZNF217 ZNF22 ZNF22-AS1 ZNF225 ZNF264 ZNF284 ZNF304 ZNF321P
ZNF331 ZNF345 ZNF436-AS1 ZNF497 ZNF501 ZNF502 ZNF506 ZNF510 ZNF512 ZNF514 ZNF527 ZNF528 ZNF529 ZNF530 ZNF534 ZNF540 ZNF542P ZNF544 ZNF548 ZNF549 ZNF550 ZNF551 ZNF555 ZNF566 ZNF568
ZNF582 ZNF583 ZNF587 ZNF610 ZNF638 ZNF663P ZNF667 ZNF727 ZNF732 ZNF736 ZNF737 ZNF749 ZNF750 ZNF75A ZNF761 ZNF765 ZNF766 ZNF772 ZNF773 ZNF776 ZNF782 ZNF790 ZNF792 ZNF793 ZNF799
ZNF8 ZNF813 ZNF814 ZNF816 ZNF826P ZNF829 ZNF833P ZNF835 ZNF836 ZNF841 ZNF847P ZNF850 ZNF879 ZNF880 ZNF883 ZNFX1 ZPBP2 ZRANB2 ZSCAN1 ZSCAN12 ZSCAN12P1 ZSCAN18 ZSWIM7 ZWILCH
